# impotence

Organism: Homo sapiens
Source: Rat Genome Database disease ontology annotations
Evidence codes: EXP inferred from experiment; IAGP association of genotype and phenotype; IDA direct assay; IEP expression pattern; ISO sequence orthology; ISS sequence or structural similarity

A sexual dysfunction that is characterized by persistent or recurrent inability to achieve or to maintain an erection during sexual activity.

Genes annotated directly (43):
- ADAMTSL2 (ADAMTS like 2): ISS from MouseDO
- AGER (advanced glycosylation end-product specific receptor): treatment, ISO PMID:23698784
- AGT (angiotensinogen): treatment, ISO PMID:17616753
- AKT1 (AKT serine/threonine kinase 1): treatment, ISO PMID:21235725
- BAD (BCL2 associated agonist of cell death): treatment, ISO PMID:21235725
- BAX (BCL2 associated X, apoptosis regulator): treatment, ISO PMID:21235725
- BCL2 (BCL2 apoptosis regulator): EXP from CTD PMID:12394778; ISO PMID:12394778 | treatment, ISO PMID:21235725
- BCL2L1 (BCL2 like 1): EXP from CTD PMID:12394778; ISO PMID:12394778
- CASP3 (caspase 3): treatment, ISO PMID:21235725
- CCND1 (cyclin D1): ISO PMID:17137605
- CCND2 (cyclin D2): ISO PMID:18068478
- CFL1 (cofilin 1): ISO PMID:25923835 | treatment, ISO PMID:25444982
- CNR1 (cannabinoid receptor 1): ISO PMID:17850365
- DYNLL1 (dynein light chain LC8-type 1): treatment, ISO PMID:17433082
- EDN1 (endothelin 1): EXP from CTD PMID:12002441; ISO PMID:17420087
- EDNRA (endothelin receptor type A): EXP from CTD PMID:18823320; ISO PMID:17420087
- FABP4 (fatty acid binding protein 4): ISO PMID:17137605
- FGF2 (fibroblast growth factor 2): IDA PMID:15758817
- GJA1 (gap junction protein alpha 1): ISO PMID:17146929
- GRIN3A (glutamate ionotropic receptor NMDA type subunit 3A): EXP from CTD PMID:19295509
- GRK2 (G protein-coupled receptor kinase 2): ISO PMID:30226217
- HDAC3 (histone deacetylase 3): ISO PMID:24636283
- HDAC4 (histone deacetylase 4): IEP PMID:24636283
- IGFBP3 (insulin like growth factor binding protein 3): ISO PMID:21595839 | treatment, ISO PMID:24576658
- IL6 (interleukin 6): treatment, ISO PMID:21492407; ISO PMID:24467772
- KDR (kinase insert domain receptor): ISO PMID:16422887
- MCAM (melanoma cell adhesion molecule): ISO PMID:24023647
- NOS1 (nitric oxide synthase 1): ISO PMID:23535456 | treatment, ISO PMID:23522997; ISO PMID:23698784
- NOS2 (nitric oxide synthase 2): ISO PMID:19554009
- NOS3 (nitric oxide synthase 3): EXP from CTD PMID:12002441; ISO PMID:17420087; ISO PMID:20807325 | treatment, ISO PMID:29260891
- P2RY1 (purinergic receptor P2Y1): ISO PMID:19303093
- P2RY2 (purinergic receptor P2Y2): ISO PMID:19303093
- PDE5A (phosphodiesterase 5A): ISO PMID:15578039; ISO PMID:15667904; ISO PMID:15920460
- PRKG1 (protein kinase cGMP-dependent 1): ISO PMID:17355372
- PRL (prolactin): EXP from CTD PMID:15829128
- SHBG (sex hormone binding globulin): EXP from CTD PMID:17961146
- SIRT1 (sirtuin 1): treatment, ISO PMID:24467772
- TGFB1 (transforming growth factor beta 1): ISO PMID:18778311; ISO PMID:27051243
- THBD (thrombomodulin): IEP PMID:11596671
- TNF (tumor necrosis factor): treatment, ISO PMID:24467772
- VEGFA (vascular endothelial growth factor A): EXP from CTD PMID:12002441
- VIP (vasoactive intestinal peptide): EXP from CTD PMID:10233493
- XRCC1 (X-ray repair cross complementing 1): susceptibility, IAGP PMID:18582155

Further genes annotated to more specific terms (3):
- ANGPT2 (angiopoietin 2)
- APOD (apolipoprotein D)
- TGFBR2 (transforming growth factor beta receptor 2)

Identifier: DOID:1875
Synonyms: erectile dysfunction; male impotence; male sexual impotence; sexual impotence
Parent terms: is a sexual dysfunction
Child terms with annotated genes: vasculogenic impotence (4)
